Weaver syndrome
Xenopus tropicalis, Alliance of Genome Resources disease annotations

A syndrome that is characterized by prenatal and postnatal overgrowth, accelerated osseous maturation, characteristic craniofacial appearance, and developmental delay and has material basis in heterozygous mutation in the EZH2 gene on chromosome 7q36.

Identifier: DOID:14731
Synonyms: camptodactyly-overgrowth-unusual facies syndrome; EZH2-RELATED DISORDER; Weaver-like syndrome; Weaver-Smith syndrome; Weaver-Williams syndrome; WSS
Parent terms: is a congenital hypothyroidism; is a autosomal dominant disease; is a Congenital Hand Deformities; is a Multiple Abnormalities; is a Craniofacial Abnormalities
Evidence codes: IEA electronic annotation

Associated genes (1):
- ezh2 (enhancer of zeste 2 polycomb repressive complex 2 subunit): implicated via orthology, IEA based on EZH2 (Hsa), Ezh2 (Mmu)
